Organism: Homo sapiens
Source: Probes & Drugs

Targets (14):
- SLCO1B1 (solute carrier organic anion transporter family member 1B1): cellular pActivity 5.01
- ALOX15 (arachidonate 15-lipoxygenase): biochemical pActivity 4.6
- SLC2A4 (solute carrier family 2 member 4): cellular pActivity 4.22
- SLCO1B3 (solute carrier organic anion transporter family member 1B3): cellular pActivity 5.57
- LMNA (lamin A/C): biochemical pActivity 7.75
- ALOX5 (arachidonate 5-lipoxygenase): inhibitor
- SLCO2B1 (solute carrier organic anion transporter family member 2B1): cellular pActivity 5.35
- CYP2C9 (cytochrome P450 family 2 subfamily C member 9): biochemical pActivity 4.75
- TSHR (thyroid stimulating hormone receptor): biochemical pActivity 5.6
- HSD17B10 (hydroxysteroid 17-beta dehydrogenase 10): biochemical pActivity 4.5
- ALDH1A1 (aldehyde dehydrogenase 1 family member A1): biochemical pActivity 4.85
- CYP3A4 (cytochrome P450 family 3 subfamily A member 4): biochemical pActivity 5.0
- LEF: biochemical pActivity 4.5
- TAS2R14 (taste 2 receptor member 14): agonist; biochemical pActivity 4.25

Compound: SILIBININ
